# glucocorticoid biosynthesis

Organism: Homo sapiens
Source: HumanCyc, ConsensusPathDB

Genes (3):
CYP17A1, CYP11B1, CYP21A2
